RFVT3-related riboflavin transporter deficiency ORPHA:572550
Homo sapiens, Enrichr library Orphanet Augmented 2021

Set type: genes associated with a disease
Resource: http://www.orphadata.org/

Genes (101):
- AGR2 (anterior gradient 2, protein disulphide isomerase family member)
- AP1M2 (adaptor related protein complex 1 subunit mu 2)
- ARHGAP8 (Rho GTPase activating protein 8)
- ARHGEF16 (Rho guanine nucleotide exchange factor 16)
- ATP2C2 (ATPase secretory pathway Ca2+ transporting 2)
- B3GNT3 (UDP-GlcNAc:betaGal beta-1,3-N-acetylglucosaminyltransferase 3)
- BICDL2 (BICD family like cargo adaptor 2)
- BSPRY (B-box and SPRY domain containing)
- C1orf116 (chromosome 1 open reading frame 116)
- C1orf210 (chromosome 1 open reading frame 210)
- C6orf132 (chromosome 6 open reading frame 132)
- CAPN13 (calpain 13)
- CBLC (Cbl proto-oncogene C)
- CDH1 (cadherin 1)
- CDH3 (cadherin 3)
- CGN (cingulin)
- CHMP4C (charged multivesicular body protein 4C)
- CLDN3 (claudin 3)
- CLDN4 (claudin 4)
- CLDN7 (claudin 7)
- CNKSR1 (connector enhancer of kinase suppressor of Ras 1)
- CRB3 (crumbs cell polarity complex component 3)
- EHF (ETS homologous factor)
- ELF3 (E74 like ETS transcription factor 3)
- EPCAM (epithelial cell adhesion molecule)
- EPN3 (epsin 3)
- ERBB3 (erb-b2 receptor tyrosine kinase 3)
- ESRP1 (epithelial splicing regulatory protein 1)
- ESRP2 (epithelial splicing regulatory protein 2)
- EVPL (envoplakin)
- FA2H (fatty acid 2-hydroxylase)
- FAM110C (family with sequence similarity 110 member C)
- FUT2 (fucosyltransferase 2 (H blood group))
- FUT3 (fucosyltransferase 3 (Lewis blood group))
- FXYD3 (FXYD domain containing ion transport regulator 3)
- GGT6 (gamma-glutamyltransferase 6)
- GJB3 (gap junction protein beta 3)
- GRB7 (growth factor receptor bound protein 7)
- GRHL2 (grainyhead like transcription factor 2)
- HSD11B2 (hydroxysteroid 11-beta dehydrogenase 2)
- IL20RA (interleukin 20 receptor subunit alpha)
- INAVA (innate immunity activator)
- IRF6 (interferon regulatory factor 6)
- ITGB4 (integrin subunit beta 4)
- ITGB6 (integrin subunit beta 6)
- KDF1 (keratinocyte differentiation factor 1)
- KRT19 (keratin 19)
- KRT8 (keratin 8)
- LAD1 (ladinin 1)
- LIPH (lipase H)
- LLGL2 (LLGL scribble cell polarity complex component 2)
- MAL2 (mal, T cell differentiation protein 2)
- MALL (mal, T cell differentiation protein like)
- MARVELD2 (MARVEL domain containing 2)
- MARVELD3 (MARVEL domain containing 3)
- MISP (mitotic spindle positioning)
- MST1R (macrophage stimulating 1 receptor)
- MYH14 (myosin heavy chain 14)
- MYO5C (myosin VC)
- OVOL1 (ovo like transcriptional repressor 1)
- OVOL2 (ovo like zinc finger 2)
- PKP3 (plakophilin 3)
- PLEKHG6 (pleckstrin homology and RhoGEF domain containing G6)
- PLPP2 (phospholipid phosphatase 2)
- PROM2 (prominin 2)
- PRR15 (proline rich 15)
- PRR15L (proline rich 15 like)
- PRSS22 (serine protease 22)
- PRSS8 (serine protease 8)
- RAB17 (RAB17, member RAS oncogene family)
- RAB25 (RAB25, member RAS oncogene family)
- RBBP8NL (RBBP8 N-terminal like)
- RNF223 (ring finger protein 223)
- S100A14 (S100 calcium binding protein A14)
- SACK1B (scaffolding CK1 anchoring protein B)
- SACK1E (scaffolding CK1 anchoring protein E)
- SACK1F (scaffolding CK1 anchoring protein F)
- SCNN1A (sodium channel epithelial 1 subunit alpha)
- SDR16C5 (short chain dehydrogenase/reductase family 16C member 5)
- SERPINB5 (serpin family B member 5)
- SFN (stratifin)
- SLC44A4 (solute carrier family 44 member 4)
- SLC52A3 (solute carrier family 52 member 3)
- SMIM22 (small integral membrane protein 22)
- SOWAHB (sosondowah ankyrin repeat domain family member B)
- SPDEF (SAM pointed domain containing ETS transcription factor)
- SPINT2 (serine peptidase inhibitor, Kunitz type 2)
- ST14 (ST14 transmembrane serine protease matriptase)
- STAP2 (signal transducing adaptor family member 2)
- SULT2B1 (sulfotransferase family 2B member 1)
- TINAGL1 (tubulointerstitial nephritis antigen like 1)
- TJP3 (tight junction protein 3)
- TMC4 (transmembrane channel like 4)
- TMEM125 (transmembrane protein 125)
- TMEM184A (transmembrane protein 184A)
- TMEM61 (transmembrane protein 61)
- TMPRSS2 (transmembrane serine protease 2)
- TMPRSS4 (transmembrane serine protease 4)
- TSPAN1 (tetraspanin 1)
- TTC39A (tetratricopeptide repeat domain 39A)
- VWA2 (von Willebrand factor A domain containing 2)
